microRNA set: Prr23a3
Species: Mus musculus
Database: miEAA, miRTarBase mature

microRNAs (9):
mmu-miR-1839-5p, mmu-miR-298-5p, mmu-miR-3089-5p, mmu-miR-376c-3p, mmu-miR-466b-3p, mmu-miR-466c-3p, mmu-miR-466p-3p, mmu-miR-5123, mmu-miR-709
